Set: negative regulation of neuron apoptotic process (GO:0043524)
Species: Danio rerio
Database: FishEnrichr library GO Biological Process 2018
Set type: genes annotated to a Gene Ontology biological process

Genes (19):
cntf, ngfb, ngfa, yju2, ntf3, psenen, ogg1, kdm5c, apoea, cdk10, gdnfa, cpeb4a, foxb1a, gper1, m17, cdk5, cln3, apoeb, bdnf
